Organism: Drosophila melanogaster
Source: FlyEnrichr library GO Biological Process GeneRIF
Set type: genes linked to the term through PubMed papers that mention both

Genes (21):
pont, Fmr1, Akt, wrd, mora, mTor, hppy, rept, gig, 192347, Eip93F, wac, SREBP, Mgtor, rin, CycG, Tsc1, bsk, Capr, Pten, Wdr24

Gene set: regulation of TORC1 signaling (GO:1903432)
